Structure: embryonic lateral sensory organ precursor cluster
Species: Drosophila melanogaster
Database: Alliance of Genome Resources curated wild-type expression
Description: A cluster of sensory organ precursor cells located laterally in an embryonic segment (Ghysen et al., 1986).
Identifier: FBbt:00059197
Parent terms: is a peripheral nervous system precursor cluster
Child terms with annotated genes: embryonic thoracic lateral sensory organ precursor cluster (3); embryonic abdominal lateral sensory organ precursor cluster (16)

Genes expressed here (1):
- spir (spire): (embryonic stage 14, RNA in situ) PMID:22129300

Further genes annotated to more specific terms (16):
- ato (atonal)
- sc (scute)
- sca (scabrous)
- pnt (pointed)
- rho (rhomboid)
- cato (cousin of atonal)
- sens (senseless)
- insc (inscuteable)
- salm (spalt major)
- ham (hamlet)
- pdm2 (POU domain protein 2)
- Dnaaf4 (Dynein axonemal assembly factor 4)
- sna (snail)
- ap (apterous)
- nub (nubbin)
- dila (dilatory)
